GO term: glucosyltransferase activity
Species: Rattus norvegicus
Database: Gene Ontology annotations
Description: Catalysis of the transfer of a glucosyl group to an acceptor molecule, typically another carbohydrate or a lipid.
Identifier: GO:0046527
Parent terms: is a hexosyltransferase activity
Child terms with annotated genes: dolichyl-phosphate-glucose-glycolipid alpha-glucosyltransferase activity (3); procollagen glucosyltransferase activity (1); alpha-1,4-glucan glucosyltransferase (NDP-glucose donor) activity (3); UDP-glucosyltransferase activity (12)
Aspect: molecular function
Evidence codes: IBA biological aspect of ancestor; IEA electronic annotation; ISO sequence orthology; ISS sequence or structural similarity

Genes annotated directly (4):
- Alg6 (ALG6, alpha-1,3-glucosyltransferase): enables, IEA; ISO
- Gba1 (glucosylceramidase beta 1): enables, IEA; ISO
- Gba2 (glucosylceramidase beta 2): enables, ISS; ISO
- Poglut1 (protein O-glucosyltransferase 1): enables, ISO

Genes annotated directly: enables, IBA (4):
- Glt8d2 (glycosyltransferase 8 domain containing 2)
- Poglut2 (protein O-glucosyltransferase 2)
- Poglut3 (protein O-glucosyltransferase 3)
- Glt8d1 (glycosyltransferase 8 domain containing 1)

Further genes annotated to more specific terms (12):
- Alg10 (ALG10, alpha-1,2-glucosyltransferase)
- Alg5 (ALG5, dolichyl-phosphate beta-glucosyltransferase)
- Alg8 (ALG8, alpha-1,3-glucosyltransferase)
- B3glct (beta 3-glucosyltransferase)
- Epm2a (EPM2A glucan phosphatase, laforin)
- Gyg1 (glycogenin 1)
- Gys1 (glycogen synthase 1)
- Gys2 (glycogen synthase 2)
- Plod3 (procollagen-lysine, 2-oxoglutarate 5-dioxygenase 3)
- Ugcg (UDP-glucose ceramide glucosyltransferase)
- Uggt1 (UDP-glucose glycoprotein glucosyltransferase 1)
- Uggt2 (UDP-glucose glycoprotein glucosyltransferase 2)
